# abnormal cerebellum deep nucleus morphology

Organism: Mus musculus (genes given as human orthologs)
Source: Harmonizome dataset MPO Gene-Phenotype Associations
Set type: phenotype
Association: gene-phenotype associations from phenotyping studies of knockout mice
Measurement: association by various assays depending on phenotype

any structural anomaly of the gray matter nuclei located in the center of the cerebellum, embedded in the white matter, which receive inhibitory (GABAergic) inputs from Purkinje cells in the cerebellar cortex and excitatory (glutamatergic) inputs from mossy fiber pathways; all output fibers of the cerebellum originate from the these nuclei (Mammalian Phenotype Ontology, MP_0009979)

Genes (8):
- MANBA (mannosidase beta)
- ATG4B (autophagy related 4B cysteine peptidase)
- SLC9A1 (solute carrier family 9 member A1)
- NDUFS4 (NADH:ubiquinone oxidoreductase subunit S4)
- TRIM2 (tripartite motif containing 2)
- RORA (RAR related orphan receptor A)
- PIKFYVE (phosphoinositide kinase, FYVE-type zinc finger containing)
- NAGLU (N-acetyl-alpha-glucosaminidase)

Link: http://www.informatics.jax.org/searches/Phat.cgi?id=MP:0009979
